GO term: N6-(1,2-dicarboxyethyl)AMP AMP-lyase (fumarate-forming) activity
Species: Homo sapiens
Database: Gene Ontology annotations
Description: Catalysis of the reaction: N6-(1,2-dicarboxyethyl)AMP = fumarate + AMP.
Identifier: GO:0004018
Parent terms: is a amidine-lyase activity
Aspect: molecular function
Evidence codes: IBA biological aspect of ancestor; IDA direct assay; IEA electronic annotation

Genes annotated directly (1):
- ADSL (adenylosuccinate lyase): enables, IDA PMID:10888601; IDA PMID:16973378; IDA PMID:19405474; IEA; 1 more

Shown not to apply (1):
- ADSL : enables, IDA PMID:10888601
